# hypotrichosis

Organism: Homo sapiens
Source: DISEASES (Jensen lab), knowledge channel; confidence from 1 to 5

A hair disease that is characterized by sparse hair on the scalp resulting from abnormal hair follicle development and has material basis in mutations in proteins involved in hair growth, division or proliferation of cells within hair follicles.

Genes annotated directly (6):
- APCS (amyloid P component, serum): confidence 4, AmyCo
- AR (androgen receptor): confidence 5, MedlinePlus
- CDSN (corneodesmosin): confidence 4, AmyCo; UniProtKB-KW
- DSG4 (desmoglein 4): confidence 5, MedlinePlus | confidence 4, UniProtKB-KW
- LIPH (lipase H): confidence 5, MedlinePlus | confidence 4, UniProtKB-KW
- LPAR6 (lysophosphatidic acid receptor 6): confidence 5, MedlinePlus | confidence 4, UniProtKB-KW

Genes annotated directly: confidence 4, UniProtKB-KW (39):
PHF6, LSS, DNA2, FOXN1, KRT25, EDNRA, CDH3, DCAF17, WNT10A, ARHGAP36, ODC1, SASH1, KRT85, DPH2, SPINK5, ANAPC1, DPH1, C3orf52, SMARCA2, AHSG, SOX18, EPS8L3, ZPR1, SNRPE, DSG1,
ST14, DSC3, RBM28, APCDD1, SMARCB1, RPL21, HR, GJA1, ANTXR1, CRIPT, KRT74, POC1A, RECQL4, KRT71

Further genes annotated to more specific terms (51):
HLA-DRA, CYP27B1, STX17, AIRE, MICA, IKZF4, HSPA1B, IL13, IFNG, PRDX5, MTHFR, TSBP1, IL1B, HLA-DQA2, HLA-C, MIF, IL16, CLEC16A, HLA-DMB, NFKBIA, PTPN22, HLA-DRB5, ULBP3, EDARADD, HLA-DRB1,
IL4, HLA-A, CTLA4, TRAF1, FLG, BTNL2, CCL2, TNF, NOS3, HLA-DQB1, IL2, KRT14, KLRK1, RAET1L, ERBB3, HLA-DQB2, IL2RA, TLR1, EDA, NOTCH4, ICOS, EDAR, IKBKG, HLA-DQA1, IL1RN,
LTA

Identifier: DOID:4535
Synonyms: Hypotrichoses
Parent terms: is a hair disease
Child terms with annotated genes: Nicolaides-Baraitser syndrome (1); hypotrichosis 2 (2); hypotrichosis 6 (3); hypohidrotic ectodermal dysplasia (6); alopecia (49)
